# PMC10066577-mmc4.xlsx-TableS3 GeneSets-IL-10 Up-Regulated noDup

Organism: Homo sapiens
Source: Enrichr library Rummagene signatures
Set type: gene sets mined from supplementary tables of open-access papers
Resource: https://rummagene.com/

Labelled up (326):
ABHD17C ABI1 ACP3 ADAM9 ADAP2 ADGRA2 ADGRE2 ADGRE5 ADM ADPRH ADRB3 AGFG1 ANKRD29 ANKRD6 ANKRD9 ANKS1A AP2A2 APCDD1 ARG2 ARHGAP12 ARL13B ARNT2 ATG3 ATL3 ATP11C
ATP13A2 BASP1 BATF BCAP29 BCL6 BLOC1S6 BRAF C2CD3 C2CD4B CALML4 CARM1 CASP4 CASP5 CCDC167 CCL18 CCL2 CCL3 CCL3L1 CCL3L3 CD163 CD209 CD44 CD47 CD59 CD80
CDK2 CDKN2D CDYL2 CEBPD CEMIP CEMIP2 CHCHD7 CHSY1 CLEC4G CLN6 CNEP1R1 CNPPD1 CPEB4 CR1 CR1L CREM CRK CRYBB1 CTSC CXCL13 CYTH4 DACT1 DCHS1 DCTN4 DCUN1D3
DDAH2 DEPP1 DNAJB4 DNMT3A DOC2B DOCK4 DPH3 DPH3P1 DSE ECT2 EDNRB EHD1 ELL3 ENPP2 ENPP4 ETV5 FAM114A1 FAM199X FAM20A FCGR1A FCGR1BP FFAR2 FGF13 FKBP15 FLOT1
FLVCR2 FOLR2 FOLR3 FOXQ1 FPGS FPR1 FRMD4A FZD5 GAL3ST4 GAS6 GGN GLUL GMFB GNA13 GNG10 GNG2 GOSR2 GPR137B GPR18 HCAR2 HCAR3 HDAC2 HECTD2 HEG1 HFE
HIVEP3 HK3 HMGN5 HPGD HRH1 HS3ST1 IL10 IL12RB2 IL21R IL7 IL7R IRAG1 IRS1 ITGA9 ITGB5 ITSN1 JADE3 JAK3 KANK2 KCTD10 KIAA1549L KIFC3 KLF3 KLF4 KLF6
KREMEN1 LAIR1 LAIR2 LAMP1 LCP2 LDLRAD3 LILRA1 LILRA2 LILRA3 LILRA4 LILRA5 LILRA6 LILRB1 LILRB2 LILRB5 LIMK2 LPAR5 LRRC25 LRRC4 LTBP2 MACF1 MAF MAP3K1 MAP3K8 MAP4
MAP7 MARCHF2 MARCKS MARCO MCTP2 MED16 MELTF METRNL MGAT4A MS4A4A MS4A4E MUC1 MXD1 MYO1G MYO5A MYO7A N4BP2 NABP1 NACC2 NAMPT NDST2 NECTIN2 NEDD9 NEURL2 NFATC2
NMRK1 NOL3 NRAS NRP1 NUP58 OLFML2B PALS1 PDGFA PDIA3 PDPN PFKFB3 PHTF2 PIAS2 PIK3AP1 PIK3R6 PIM1 PLB1 PLEKHG2 PLTP POMP POU2AF1 PPARD PPP3R1 PRELID3A PRKCA
PROS1 PRR5 PRR5L PSD3 PTBP3 PTPDC1 PTPN2 PTRH1 RAD51B RALGPS2 RANBP9 RAPH1 RARRES1 RASGRP2 RBMS1 RERE RHOB RHOBTB3 RHOC RILPL1 RIMKLB RNF141 RTCA RTL5 RUBCNL
S1PR2 SBNO2 SDC3 SELENOT SERPINB9 SGMS1 SGPL1 SGTB SH3PXD2B SHB SLAMF1 SLC16A10 SLC16A7 SLC2A14 SLC2A3 SLC31A1 SLC38A7 SLC39A1 SLC7A5 SLC7A8 SLC8A1 SLCO4A1 SNX24 SNX6 SNX9
SOCS3 SPATA6 SPIDR SPPL2B SRGAP1 SSH2 STARD8 STEAP1 STEAP1B STING1 STK3 STMN3 STOM STX12 SUSD1 TASOR TDRKH TIGAR TLE3 TLNRD1 TLR1 TLR8 TM2D2 TMEM106A TMEM37
TNFSF18 TNIP3 TPM3 TPM4 TRIB1 TRIM47 TRNAU1AP TUBA1A TUBA4A TUBB2A TUBB3 TUBB4B TWF1 UBASH3B UBE2A UBXN2A UGCG UHRF1 VMP1 VPS9D1 WDFY3 XRN2 YIPF6 YKT6 ZHX2
ZNF319

Study: PMC10066577
